Organism: Rattus norvegicus
Source: Rat Genome Database disease ontology annotations
Evidence codes: ISO sequence orthology

Genes annotated directly (1):
- Dpf2 (double PHD fingers 2): ISO from OMIM; ISO from ClinVar PMID:25741868

Disease: Coffin-Siris syndrome 7
A Coffin-Siris syndrome characterized by global developmental delay with mild to moderate intellectual disability, speech impairment, behavioral abnormalities, poor overall growth, coarse facial features, and hypoplastic fifth toenails that has material basis in heterozygous mutation in the DPF2 gene on chromosome 11q13.1.
Identifier: DOID:0112369
Synonyms: CSS7
Parent terms: is a Coffin-Siris syndrome
